Organism: Homo sapiens
Source: Harmonizome dataset DISEASES Text-mining Gene-Disease Association Evidence Scores
Set type: disease
Association: gene-disease associations from automated text-mining of biomedical literature
Measurement: association by text-mining

Genes (28):
DSC1 PITPNM1 SOCS5 MINK1 MRAP LPIN1 ACOT13 B4GALNT2 DHX9 CA7 PDC HLA-B USH2A CA8 PKD2 CISH IVD RBP3 HLA-E PHB2 SAG SOCS3 HLA-C CD59 MIF
MUC5B APOH CD7

Gene set: hypopyon
